# MP_ABNORMAL_TIMING_OF_VAGINAL_OPENING

Organism: Mus musculus
Source: MSigDB 2026.2.Mm, Mammalian Phenotype Ontology

anomaly in the age of the opening of the genital canal in a female compared to the control

Members (26):
- Arb2a (ARB2 cotranscriptional regulator A)
- Bmi1 (Bmi1 proto-oncogene, polycomb ring finger)
- Chd7 (chromodomain helicase DNA binding protein 7)
- Col1a1 (collagen, type I, alpha 1)
- Egfr (epidermal growth factor receptor)
- Fshr (follicle stimulating hormone receptor)
- Gh (growth hormone)
- Ghr (growth hormone receptor)
- Gnrh1 (gonadotropin releasing hormone 1)
- Gnrhr (gonadotropin releasing hormone receptor)
- Hsd17b1 (hydroxysteroid (17-beta) dehydrogenase 1)
- Kiss1r (KISS1 receptor)
- Lhcgr (luteinizing hormone/choriogonadotropin receptor)
- Magel2 (MAGE family member L2)
- Mir505 (microRNA 505)
- Mkrn3 (makorin, ring finger protein, 3)
- Ncoa3 (nuclear receptor coactivator 3)
- Nhlh2 (nescient helix loop helix 2)
- Npr2 (natriuretic peptide receptor 2)
- Nr2c2 (nuclear receptor subfamily 2, group C, member 2)
- Nr2f2 (nuclear receptor subfamily 2, group F, member 2)
- Nsmf (NMDA receptor synaptonuclear signaling and neuronal migration factor)
- Olfm1 (olfactomedin 1)
- Sp4 (trans-acting transcription factor 4)
- Tac2 (tachykinin 2)
- Vgf (VGF nerve growth factor inducible)

Exact source: MP:0020150
